Compound: MEPHENTERMINE SULFATE
Species: Homo sapiens
Database: DGIdb

Targets (9):
- ADRA1A (adrenoceptor alpha 1A): agonist; ChEMBL
- ADRA1B (adrenoceptor alpha 1B): agonist; ChEMBL
- ADRA1D (adrenoceptor alpha 1D): agonist; ChEMBL
- ADRA2A (adrenoceptor alpha 2A): agonist; ChEMBL
- ADRA2B (adrenoceptor alpha 2B): agonist; ChEMBL
- ADRA2C (adrenoceptor alpha 2C): agonist; ChEMBL
- ADRB1 (adrenoceptor beta 1): agonist; ChEMBL
- ADRB2 (adrenoceptor beta 2): agonist; ChEMBL
- ADRB3 (adrenoceptor beta 3): agonist; ChEMBL
